GO term: transporter activator activity
Species: Bos taurus
Database: Gene Ontology annotations
Description: Binds to and increases the activity of a transporter.
Identifier: GO:0141109
Parent terms: is a molecular function activator activity; is a transporter regulator activity
Child terms with annotated genes: channel activator activity (12)
Aspect: molecular function
Evidence codes: IEA electronic annotation

Genes annotated directly (3):
- ATP1B3 (ATPase Na+/K+ transporting subunit beta 3): enables, IEA
- CLTRN (collectrin, amino acid transport regulator): enables, IEA
- WNK3 (WNK lysine deficient protein kinase 3): enables, IEA

Further genes annotated to more specific terms (12):
ACTN2, AKAP9, AKT1, ARFGAP2, CACHD1, FHL1, LRRC26, LRRC38, LRRC55, NHERF1, SMDT1, STING1
